jejunum villus
Mus musculus, Alliance of Genome Resources curated wild-type expression

Identifier: EMAPA:38017
Parent terms: is a intestinal villus; part of jejunum
Aspect: anatomical structure

Genes expressed here (3):
- Pglyrp4 (peptidoglycan recognition protein 4): (TS28, immunohistochemistry) PMID:15177568
- Reg1 (regenerating islet-derived 1): (TS28, immunohistochemistry) PMID:16909126
- Cdx2 (caudal type homeobox 2): (TS28, immunohistochemistry) PMID:11040183; (TS27, immunohistochemistry) PMID:11040183
